# ttt

Organism: Homo sapiens
Source: Harmonizome dataset GeneRIF Biological Term Annotations
Set type: biological term
Association: gene-biological term associations from literature-supported statements describing functions of genes
Measurement: association by literature curation

Genes (7):
NOTCH1 IL2 ABCB1 SPP1 SOX11 SF3B1 TP53
